Organism: Homo sapiens
Source: Enrichr library GO Biological Process 2026
Set type: genes annotated to a Gene Ontology biological process
Resource: http://www.geneontology.org/

Genes (9):
- PLA2G3 (phospholipase A2 group III)
- IL1B (interleukin 1 beta)
- PIBF1 (progesterone immunomodulatory binding factor 1)
- EDN2 (endothelin 2)
- SIRT1 (sirtuin 1)
- EDN1 (endothelin 1)
- PTGS2 (prostaglandin-endoperoxide synthase 2)
- CD74 (CD74 molecule)
- PLAA (phospholipase A2 activating protein)

Set: Regulation of Prostaglandin Biosynthetic Process (GO:0031392)
